Gene set: regulation of RNA metabolic process (GO:0051252)
Species: Caenorhabditis elegans
Database: WormEnrichr library GO Biological Process AutoRIF
Set type: genes linked to the term through PubMed papers that mention both

Genes (69):
acr-16, act-2, act-5, alkb-8, atf-7, bli-1, ceh-18, clec-160, cnc-2, daf-16, daf-2, dpy-28, efa-6, egl-45, elt-2, erm-1, flr-4, fust-1, gld-1, glh-1, glr-1, hbl-1, hda-6, him-6, hmp-2,
htp-3, idhg-1, ifb-1, ifg-1, inx-1, isp-1, lev-11, lig-4, lin-32, lin-41, mdt-28, mlt-7, mrpl-36, nhr-1, nhr-8, nlp-30, nrde-1, nrde-2, nrde-3, nrde-4, nsy-1, oxi-1, pbs-3, pkc-3, ptl-1,
ptrn-1, puf-8, rpn-6.1, rpt-6, sec-8, sek-1, set-1, set-16, set-17, set-2, skn-1, sod-3, ssu-1, sup-26, wago-4, wapl-1, wts-1, xpf-1, zip-2
